retina layer formation
Xenopus laevis, Gene Ontology annotations

The process in which the vertebrate retina is organized into three laminae: the outer nuclear layer (ONL), which contains photoreceptor nuclei; the inner nuclear layer (INL), which contains amacrine, bipolar and horizontal cells; and the retinal ganglion cell (RGC) layer. Between the inner and outer nuclear layers, the outer plexiform layer (OPL) contains connections between the photoreceptors and bipolar and horizontal cells. The inner plexiform layer (IPL) is positioned between the INL and the ganglion cell layer and contains the dendrites of RGCs and processes of bipolar and amacrine cells. Spanning all layers of the retina are the radially oriented Mueller glia.

Identifier: GO:0010842
Synonyms: retinal lamination; retinal layer formation
Parent terms: is a anatomical structure formation involved in morphogenesis; part of neural retina development; part of retina morphogenesis in camera-type eye
Aspect: biological process
Evidence codes: ISS sequence or structural similarity; TAS traceable author statement

Genes annotated directly (3):
- foxn4.S (forkhead box N4 S homeolog): acts upstream of or within, ISS
- lhx1.L (LIM homeobox 1 L homeolog): acts upstream of or within, ISS
- nde1.S (nudE neurodevelopment protein 1 S homeolog): acts upstream of or within, TAS PMID:12921742
